Transcription factor: ZNF552 (zinc finger protein 552)
Species: Homo sapiens
Database: ChEA3 tissue library, osteoblast
Content: genes co-expressed with the factor in samples of this tissue

Co-expressed genes (300):
SNAI3 RP11-486G15.1 ZNF415P1 CTD-2381F24.1 GDI2 ZNF484 METTL25 RP11-201O14.1 LRRTM2 ZNF451 LGR6 RP11-193I22.2 POMK RALGAPA1P1 RP11-170N16.2 CCDC7 AC005086.3 ZNF8-ERVK3-1 CTD-2008O4.1 RAB37 H1-5 RP11-277I20.2 KCNJ13 HSBP1P1 H4C4
SLC25A47P1 MCPH1 ELOBP4 RP4-777G9.1 CHCHD4P5 NFU1P2 SNRPGP18 TRAPPC2P2 HLA-Z RP11-81B10.2 MTRNR2L10 TAS2R30 RP11-410C4.2 RP11-5N19.3 LARP4P RPS3AP42 AP000857.2 CTC-527H23.1 TMEM14EP H2AC21 RP11-3K24.3 PLCG2 NCOA4 OR3D1P RPS26P5
GPR137C RIMBP3C AC083875.2 ZNF460 CTB-159G17.4 APOBEC4 MARK2P8 EIF1AD AC004945.1 RP11-420B22.2 RP11-21M7.2 TAS2R9 AMBRA1 GPR22 H2AC4 AL358113.1 RP1-102G20.4 RPS16P5 KLHL11 EIF4E2P1 LINGO3 ZNF442 SMG1P3 AC093084.1 H2BC10
RP1-27C22.1 DYNAP H2BC13 RP11-288K12.1 BMS1P7 H4C5 GDAP2 MTRNR2L13 TIGD1 ZNF805 KIAA0825 EIF2S3 AC096921.2 DAOA ZSCAN31 RP11-673D15.7 RP1-34B20.21 RP11-8L18.3 NIP7P3 RP11-393I2.2 RP11-768G7.1 BLID PHB1P2 RP11-320P11.1 STON2
ILF2P1 RP11-631M6.3 RTL1 RP11-176H8.1 RP11-124L9.1 SMG1P1 ZNF709 HLA-DPB2 AC004076.9 H1-4 H4C2 SUMO2P8 TNPO1P1 MTRNR2L1 RP11-666A8.11 AC092881.1 CDH5 AC016549.1 ZNF792 RP11-613M10.8 AC007327.6 MTRNR2L8 CEP295NL KLRC1 POU5F2
AC000367.1 RP11-680L20.1 H2AC20 CDKAL1 RPL36AP48 RP11-420K10.1 RP11-272L13.4 H2AC17 CTB-20D2.1 MAPK9 RSU1P3 KATNBL1P2 AP000769.1 AC140076.1 H2AC7 PCDHGB8P DDB1 KRT18P12 ANKRD36C FAM133CP MTRNR2L12 OMG SUMO2P14 RP11-19G24.2 SHOC1
RP11-15J10.8 H4C6 DELEC1 CD38 RP13-461N9.2 RP11-453N18.1 RP11-144O23.22 RP5-916O11.3 ZFAT RP11-484L7.2 H4C16 FBXO38 RP11-430H12.2 ANKRD30BL RP11-162A12.3 H2AC14 H2AC15 B3GAT1 H2BC3 OR7E2P ANAPC10P1 DIP2C-AS1 RPL18P10 NANOGP5 PCDHGB9P
MTCO1P19 VNN3P RP11-272L13.2 AP004290.1 PRR13P1 RP11-384L8.2 LHFPL5 TRAJ5 CFL1P3 KRT18P31 KLHL8 RP11-22B10.3 SLCO4C1 CNOT2 AP3B2 PPEF2 H4C3 AC074375.1 RP11-795J1.2 KCND2 RP11-532F6.2 SLC1A6 PSAPL1 MCM9 PCDHGA8
RP11-43D4.2 RP11-475D10.5 PAPOLG AC069063.2 OR12D3 KRT18P60 PCNAP1 RP3-453I5.2 RP11-180I4.1 UHRF2P1 ATP8A2P2 RP11-9J18.1 BMS1P22 HNRNPA1P68 CBX5P1 ZNF490 GCSAML RICTOR HMGB1P23 IPO8P1 FAM204CP SNX2P2 ASAH2B KAT7 HSPD1P11
TMEM135 SMG1P4 GNL3L RP11-17E4.1 RP11-211A18.1 RPL17P17 RPL21P23 MOCS3 RP11-454F8.2 RP11-182I10.2 RP11-307N16.6 OR7E13P RNF169 USP3 EVI2A TAS2R64P KCNRG RP4-728D4.3 RP11-10L12.2 H2AC12 DDX3P2 GNG10P1 VPS26BP1 RBM15 KDM5A
PCCA AC006994.1 ZSCAN12 COX6CP15 DNAH7 CXCR6 RP11-351O1.4 H3C3 H2BC15 SPATA31G1 RP11-506H20.2 MKRN5P OR52D1 PLLP CIAO2AP1 AC003989.3 ERVFRD-1 GPR18 PPP1R17 RP11-673D15.8 FMO3 ZNF717 RP11-157K17.5 INSIG1 RP11-767L7.2
ANGPTL3 RP11-674I16.1 SEPTIN7P6 CRNKL1 KRT8P44 ZNF772 RP11-397P13.6 TAS2R13 POU5F1P5 PTP4A1P3 FTH1P24 RP11-322D14.1 IL7 UBE2FP2 RP11-467I20.4 RP11-208G20.3 FBXL13 COX6CP14 ANKRD44 H2BC4 B3GALNT1P1 RP11-2J18.1 AIMP1P1 RP11-603K19.1 CTD-2017C7.3
